Organism: Homo sapiens
Source: Harmonizome dataset COSMIC Cell Line Gene Mutation Profiles
Set type: cell line
Association: gene-cell line associations by mutation of gene in cell line
Measurement: gene mutation by data aggregation

Genes (181):
DGKI, NLRC5, CYP11B2, CUL4B, ATP13A2, PPP1R3D, KAT2A, FREM3, SERPINA9, ANK1, FLNC, SUPT7L, FBXL3, KRT31, FANCC, CA5BP1, MVP, MACF1, LRRK2, ZCWPW2, NUMA1, INHBC, FERMT1, CCDC73, CLCNKB,
SV2A, AAMP, GAK, CNTFR, ARMC8, IRX2, EED, BRAF, MUC5AC, CST9LP1, XIRP2, PARP9, EIF2S3, BSN, ZSCAN5DP, LIMK2, NAV3, MPP4, ABRA, RNF169, CASP5, KIF16B, CEP162, TCN2, ZNF729,
ASPH, INSM2, RTTN, TOMM34, NACA, ZNF845, FAM157A, VLDLR, RECK, SLC12A4, ADGRA2, PKD1, DSCAM, SPACA7, PARM1, ZNF446, LGR5, CHD7, TP53, NID2, ZFHX3, PCLO, BLOC1S2, EPPK1, ANKRD18A,
SIMC1, PDE4DIP, PRAMEF2, MUC6, ZSWIM6, CNTNAP4, RNF26, PARP12, JMJD7-PLA2G4B, SACK1H, MUC1, PISD, SFXN1, SLFNL1, MECP2, USP42, FKBP9, DPP9, CUTC, TERF2, UTRN, OSBP2, AUTS2, TRPM2, ZNF397,
COQ8A, CRIPAK, MATR3, OVOL2, HOXB3, SPECC1L, HORMAD2, SLC23A3, TXK, ASB14, ELFN2, NOS1, F2RL3, MUC12, MLLT10, REEP4, KLHDC7A, SLIT3, SCFD1, GPRASP3, KIAA1671, SLC41A2, FGA, MYH11, ZNF10,
MYD88, SETX, TRIP12, WASHC4, DSN1, ATF6, SPIDR, SLC27A4, MDH1, POLA1, MED12L, MAST2, GALNT1, OPTN, KLHL14, SAMD8, ATP8B3, USP17L2, FOLH1B, ALPK3, OR5P2, NFATC1, DMXL1, CREBZF, MSH4,
DEPDC5, PREX2, STEAP3, BABAM2, GARIN1B, SLC16A14, S1PR2, PCDH15, SNX16, BUB1B, LGSN, POU2F1, LAMB4, ERCC2, SCN2A, TTN, FNDC1, PAH, FARP1, OTOG, SIRT5, CCDC63, SIRAL1, WWOX, PLXNA4,
C2CD2L, HSDL1, ADGRG4, RFTN1, MUC5B, DOT1L

Gene set: A673
